Organism: Mus musculus (genes given as human orthologs)
Source: Harmonizome dataset Allen Brain Atlas Adult Mouse Brain Tissue Gene Expression Profiles
Set type: tissue
Association: gene-tissue associations by differential expression of gene across tissues
Measurement: gene expression by in situ hybridization

High expression (1406):
MS4A3 SYNRG HIGD2A ARMH3 TBC1D7 CWC22 C1RL ADGRA2 FADS3 SNX24 AP5B1 UBE2T INHBB ZDHHC5 CHST14 PIEZO2 SULT1C2 LCORL GPR119 MCRS1 ADGRG4 RHOT2 DTX2 DDX60 COL9A3
FKBP7 SCNN1B POU2F3 TDRD9 ACSM2A OCLN TEK MAGEB1 FMO4 KRT23 NPR3 PGGT1B YAP1 GNAT3 NUP210 PSMD12 C8B ST7 STAC2 ZNF488 ARHGEF19 CDH17 HMCES MRPL13 CDC40
OTUD7B RTEL1 TSEN54 SPATC1 MEX3A UBE2D2 LDAF1 ARHGEF2 OLIG2 LIM2 ATAD2B CSRNP1 CENPH MCUR1 APOM SPATS2 PKN2 PRXL2C TMEM98 ADGRG3 MRPL17 LAPTM4A MIOS NNMT ITPK1
GPR150 EIF2A RINL NAT2 RNF207 ELF2 OR6K2 GLDN TEDC2 PIPOX ARHGEF12 TRIM3 SLC26A2 REC8 ZNF267 AP5S1 SNAPC4 LPXN NRARP LPAR4 MTRES1 TP53BP2 ADGRF3 WDR86 KIAA1614
LIF CCDC63 FBXL21P SLCO4A1 UNC13D USH1C MAFB CEP70 NDP LPP CLDN1 SLC29A4 CKM SLC25A31 NAF1 YAE1 FMN1 CCDC126 CYSLTR1 MTARC1 ERCC6L HOGA1 ACER2 SYCE3 NOL10
LSAMP CNOT9 C5orf52 SPRYD4 CTNNA1 RTL4 ADGRF2P PITX3 NIFK FKBP14 CXCR5 C1orf115 DAZ2 SPRR3 CDH3 CDC37 CCR5 SSTR3 ESAM GPR176 OR51S1 LPAR2 MFAP4 MAD2L2 ZNF790
MAVS PTPN6 TCP11L1 RPS10 S1PR2 OSGIN1 GAS6 SLC25A20 ENTPD2 SF3A1 SLC36A3 AQP5 CFAP57 RBMX MTHFD1L TAX1BP3 CNOT1 HIC1 DVL3 NPHP4 ECRG4 SLC16A4 FRMPD1 CD22 CRYZ
CCDC117 TAF6 TWIST1 ID1 CKB IL6 TRAF2 PTH1R KCNE2 PAG1 C8orf82 GRXCR2 NOTCH2 RIMKLA TARS2 ADGRA3 PLK3 NRM MRPL1 PIR ANAPC11 BCAM GOLGA1 NSUN5 YIPF6
RPTN DQX1 NIBAN2 RBP1 PHPT1 CD226 TMEM245 PIK3CG ETV2 TERT TSSK3 FANCM KLC3 TRPM3 MIGA1 TMEM232 POLD4 KANK2 TAX1BP1 CLMP CFAP298 CCDC54 F11R NOL8 CCL20
NCR1 SLC12A2 CSRNP2 STARD13 ETFRF1 EPN3 P4HA2 HOXA9 ANKAR HYAL3 RBM15B CCR3 ANKRD29 WDR76 EMX2 PSAP WDSUB1 CHRAC1 SEC11C ENPP2 EEF1AKMT2 FOLR1 NUDT21 ELMO3 HOXD8
RFX2 ESM1 CFAP91 TIMD4 KPTN IL6ST HSF2 FBRS TMEM26 STXBP3 STYK1 SEMA7A ZNHIT6 HPGD SHMT1 CREB5 ZNF474 HPDL GRK2 GGACT DNAJC1 OTOL1 IGF2BP2 SLC46A1 C1QTNF5
DHDH DMRT3 HMGCS2 BLVRB LCP1 WNT11 GOLIM4 SSPOP COX6B1 CYP4F12 SDS CAB39L ZZEF1 POMC ANXA10 ATL3 LRRC39 STK24 ANAPC13 SIRT5 CFAP206 COPE WHRN CDC34 NRTN
SVEP1 EIF2B4 NDUFS4 CYP27A1 R3HCC1L MR1 ATP5MG IGFBP7 ST13 SOSTDC1 ACTR6 F13A1 OR52D1 ABCG8 SLC35G1 DELE1 WLS RIBC2 SYVN1 SNTA1 MED12 PDSS1 COL8A1 KCNK7 COL11A1
MRC2 GYPC CD300E TAS2R14 MYH11 CARD9 UBE2F CLEC6A PGPEP1 REX1BD RHBDF2 DENND10 CST9L MORC1 CKAP2 CXorf65 TBXA2R TAS2R39 EPM2A SOAT1 BORA FGD2 TRNAU1AP DGKK PCOLCE
PPARG ZSWIM7 IGFBP2 CCL13 LGALS3 MAPKAPK2 OTULINL PLPPR1 NCKAP1L RPUSD4 METTL23 ENG RCOR1 TUBE1 ADGRG7 ING3 PIGF TEAD1 DPPA5 DCTPP1 MREG NRAS MRPS21 DTNA SERPINH1
SGK1 CA7 CLDN2 FOXC1 NAAA GOSR1 ATP6V0A2 ADAM21 PPM1B PYGM NAGPA SREBF1 IQCE EPX NEU1 NUDT9 FZD4 NDUFA9 MMS19 TOR3A SUV39H2 SOD3 TGS1 TPCN1 RASSF8
SMC1B HEPH PRXL2A ATP4A COL8A2 PCGF1 TRIM17 KANSL3 EDARADD SLC39A12 NAALAD2 RASGRP4 CASS4 ZNF385A ANKRD33B RDH5 ADAMTSL5 TBC1D9 SLC24A5 CALR XKR8 EEF2 DMGDH VAT1L DNAJC19
SMPD1 CCDC85A ITIH2 ZNF416 ACE MAN2B1 PSMA1 RBM38 DNAJC5G SOX13 CCDC157 PHKB ELK3 ZDHHC23 OCA2 ZNF317 AUH LMX1B EPHX1 MIDEAS COL1A2 FAM120A RAD23A ITIH1 RANBP10
NELFE MYBBP1A OR11L1 CCR6 FADS6 LYRM9 KYNU F2 CD82 OR52J3 PRKD3 FBXW9 RPS13 EFEMP2 GPR174 HS3ST1 SDF2L1 FGF1 TBC1D1 MRPL18 ALPL P2RY13 ACOX2 EIF3G PDK4
SH2D4B GATA4 BIRC5 S1PR3 DHRS3 ETNK2 CD164 MYO1C GLMP TRPV4 LRAT F2RL3 RAD54L SYPL1 PBXIP1 FBLN5 NDST2 PRICKLE2 PICALM PITRM1 BAMBI ZCCHC8 TMEM101 CD74 MNMIP1
FKBP9 MPPED2 RAPGEF3 MZB1 FCER1A FAM234A DCAF4 CD28 PDLIM4 RPAP2 FBN1 COX6B2 SLC2A10 LYSMD3 ZYX EDAR ZBTB35 CDK5RAP2 EDA2R SLC5A6 NFYA HADHA PRELID2 CLU SSH2
TMEM39B KCNJ10 CXCR6 TNS2 SIRT3 MLLT1 MTHFD1 ELOA CDYL BMP6 ODF2L MATN3 FBXW10 TMCC3 LMAN2 ANKIB1 SORBS3 ATP5PD OOEP STX17 TRPC5 TPT1 EZR PCIF1 GNG5
ATP5F1A PABIR1 IFT70A CFAP65 TNR NABP2 MRPS24 KIAA1191 SH3BP1 TMEM100 MICALL1 CYB561 NEMP1 MYO7A KCNK13 CCPG1 PAQR4 MAPK1IP1L THYN1 GSX1 DRC9 CCR9 UQCR11 NUMA1 MITD1
ATP2C1 MTRR CLDN18 KAZALD1 LYPLAL1 PEX10 LOC81691 SLC2A5 ADORA2B SLC16A9 FBXW8 SLC4A5 ABCA4 NPAT ADCK2 SLC25A19 LYPD3 ADRM1 POLE2 AOX1 CYP2F1 TXLNA KYAT3 FSTL3 PHLDB1
TRMO CNOT2 PCYT2 RFC3 FAP ARID5A NELL1 TNFRSF1A NDUFC2 ZUP1 JHY STEAP4 ADSS1 FAM110C SPAG1 MELTF TGFB3 ADGRE1 TBX20 FANK1 RABEP2 BZW2 MMUT PLA2G10 ZBTB48
SCAMP4 DIPK1C STRC RHOG KCNQ4 CYYR1 RAP2C BICC1 BOLA3 SH2B1 CCDC60 FIMP1 TNFSF12 LRRC32 MEGF6 LSMEM1 CROT HSD17B10 FGF6 CYP1A2 CRYBA2 OSR1 ITGB5 STEAP1 SSH1
TMEM154 MSANTD4 FAM216B CUL2 TRAF3IP3 TCEAL9 SLC44A3 CCR1 TRMT5 TCN2 ANK1 ICOS NEK2 IDH3A FERMT1 CD48 FOXR2 TNS4 PRKRIP1 CNOT4 PLA2G7 BBOF1 PRAM1 HSD17B12 ADAM2
SNAI1 TMEM108 BANF2 UVRAG SLC39A2 LOC102723545 RNF40 TMEM95 PAFAH2 POLR3E TRPT1 HGSNAT GCK FOXD4 TSSC4 GPN2 MAPK15 ARF6 PPM1L CFAP263 ENPP6 INHBC PSMD4 NDUFA7 PCF11
C15orf61 HOXC5 RPP25L BUB1 ZNF367 UBE2A PLAG1 EPAS1 NXNL2 ME2 RBM47 ECM2 FZD9 ACAA2 SERPINF1 NUDT7 MEF2B CENPF C9orf78 ICAM2 HOATZ CNOT8 ERCC3 MPP7 STAP2
POU2F1 ALDH7A1 C12orf60 ABCB8 GPR39 CHST4 OGDH GTF2E2 LOC152586 GALK1 TTLL3 FBXO5 ABHD5 MRPL47 MTUS2 PRELP NME3 ADAMTS12 TCIM TTR NFE2 ELOVL5 DTD2 PLA2G2F RIBC1
IMPA2 SPHKAP GLUD1 CYP39A1 TRPC7 CPED1 DAAM2 ANGPT2 RENBP NRXN1 CFB FH UNC13C ESPNL CPAP MAP4K1 HEMK1 FAF1 GLTP IQUB FBXL15 SLC22A14 ACKR4 DNAJC15 MYADM
PLEKHG6 SLC35D4 CD6 MRGPRX3 ATP5F1C PDIA4 IFNAR1 PRRG3 BGN COX7A1 GCKR FOXD1 TTC21A TAF4B CLCA1 TRIM60 ZNF717 PUS3 SCUBE3 ZFP36L1 ATP1B2 RMI1 APAF1 NFKBIE PRR15
TLX1 ZNF691 GBP2 CCR2 ANXA5 STRA6 LKAAEAR1 MRS2 GZMA ABHD3 MYOF NCAPH ITGB7 GEMIN6 DAB2IP ANXA9 FAM217A UQCR10 GDF7 CEMIP GLUL COX6A1 HGFAC KCTD14 KCNJ13
MGP DNAH10 CASZ1 DSTN NCOA2 HADHB POLR1E INPP5J PLBD1 ATP5PB SULF1 ACTR5 LRG1 AMFR STIL AXL HAX1 FADS2 GGH APOA2 ZC3H12B MUTYH APEX2 BRPF1 EFCAB9
CCNO COLEC12 KRT7 FSHB BAX NEDD1 RRP36 ALKBH5 HSPBAP1 TLL1 RHOQ IQCF1 DNASE1L3 ZNF627 MMRN2 C12orf71 POLR3C TRIR PRDM9 DHTKD1 EMB USP54 HNRNPA2B1 CSNK1G2 RCN3
BFSP2 ACACB FAM78A GRK1 CCNI ZKSCAN3 ARFIP1 STAT6 ARL4D TINAGL1 SMC6 CDH26 STK32B TCL1A PDLIM2 EHD4 OLFML1 LRRC8A CNN3 ADAM18 NOP53 MAPK4 ASCC2 SSC4D GJC3
HOMER3 FNDC3B HOXB9 BEST1 GLB1L2 COL27A1 SPTA1 ARL11 GFPT2 ANKS1A PDZK1IP1 C12orf42 PPP6R3 NPFF BBS7 ISY1-RAB43 MRPS18B TSPO SLK SDR9C7 LRP5 STIM1 WDR36 OR51B6 CYP4A22
LRRC1 MPC2 ARMC6 KDM6A DCUN1D1 PTCD3 SPEF1 WFDC2 SLC35B3 MND1 PDGFA SF3B5 FBXO40 DHX29 ADRB2 SHROOM4 WFIKKN2 PTBP3 SCRT1 ZCCHC9 GATAD2A MRPL49 LAMB2 IRX1 FAM180A
LAMB1 FABP2 ENPEP PLA2G4D MTUS1 STON1 BMPR1A BRPF3 ANTXRL TSPAN9 SLC12A4 ELOVL2 ACY3 PTAR1 DUSP29 BLTP2 PVALB RCBTB1 CNTFR INPPL1 ITIH5 LIAT1 ZP1 VCAM1 SFXN4
NCKAP5 GLIPR1L2 WASHC1 TMEM120A MORC2 WDR55 ANKRD60 UCHL5 ZNF383 BCAT2 ZNF354C PRSS33 PTGDS SLC6A17 AIFM3 SEPHS2 STX18 MORC4 PLA2G2C EBAG9 KLHDC7A MAP1A ZBTB26 PAX9 IL1A
KIAA0513 ATP6V1B1 KCNK18 GSTM5 CCDC70 TMEM120B FKBP5 TBC1D10A ITGB8 COL15A1 SP110 EXO5 C1orf21 ZCCHC4 SLC13A4 WIPF1 PRMT3 FETUB C10orf62 ERBIN KIF11 ZNF175 EIF2S3 SLC25A3 ALS2CL
BSPRY SGMS2 LYZ HP EPS15L1 PLSCR4 ZNF473 VARS2 ATP5MC3 XCR1 GUCA1B FIGNL1 HELB MCTS1 FAM184A TMPRSS6 VPS37B ETV6 F5 ZNF658 SEMA3B CNPY1 SLC25A30 PSORS1C2 SLC26A6
OTX2 BACC1 CLEC12B HBP1 NDUFA2 TRMT9B CDT1 PDZRN4 SPP1 RFC2 TBX10 TIMM50 SPTY2D1 MZT2A IQSEC3 SUSD6 ADAMTS4 GASK1B PSMD10 ERLEC1 TULP1 INF2 PSMC1 SLC20A1 LCOR
ALKBH1 CCDC171 TPK1 SPMIP3 DNMT3L PAPOLA TSFM PACSIN2 FRMD4A STK32A PPFIBP2 MED27 DGKQ ITGA1 CYP20A1 NOTUM TXN EFL1 ADARB1 KRT5 L3HYPDH PDHA1 CCNG1 FGF5 TCAIM
PHF23 SLC27A1 HIF3A SLC22A4 OR4D6 XCL1 GPR108 COBLL1 CORO6 C16orf90 LSM11 IVD NOAZFP TRIML1 OR6A2 TNMD TRIM71 SFRP1 CEP295NL MPHOSPH10 TRPC4AP RAI2 ATP2A3 LILRB4 C5AR1
RGS1 XKR6 DCTD FAM20C CORO2A LRRC26 XYLB CLDN6 NID2 DHRS7 ARHGAP33 PGLS GFI1 IFFO1 ARHGAP25 ACADSB DENND2B PSPH EFEMP1 MYCT1 GPRC5C EDF1 ATP11A KRT6B FGB
VWA3A EXTL2 PIN1 PRPF4 NDUFV2 REEP5 F9 LURAP1 CYSRT1 LRRK1 MXRA8 UBXN10 RPL18A SLC25A36 TUT7 ANKH SCG3 IL17RD AQP4 TCP11X2 ZNF598 DCST1 CCDC13 PALM2AKAP2 NQO2
PRRG2 ZNF780A POC1A SALL2 TSG101 LIFR OTOG BBC3 PARN HDLBP TMEM177 SLC9A5 TAS1R2 PDZK1 YARS2 TP63 CDHR1 HES2 VWA5B1 CTSA GIPR MAP3K14 GCM1 PHF7 ARHGAP42
PARP4 VWA3B CHRNA9 HDAC1 SNX5 GLTPD2 EIF3J MAPK14 PRLR FOXH1 UACA VSX1 HPS4 MIXL1 ATRAID RASA4 ZNF280B FREM1 TIMP3 SYNE2 MMP14 ETFA IRF1 DLX5 SLC22A16
TNS1 PHLDB2 ASB2 RNF126 BLNK TMEM72 ODAD1 ARMH1 TMEM50B MID1IP1 GSX2 AGA COL7A1 PSMC3 GRIN2C FOXJ1 TAS2R40 ITPRIPL1 ENTR1 ST6GALNAC2 VNN1 RBM6 DNER S1PR4 KLK7
KDM4C CPB1 ABHD2 AARS1 CCL1 SPAG6 CLEC16A SYTL1 TNFRSF12A MUC13 CEP85 PPP2R1B MUC6 AADACL4 TIMM44 MMP24 OPTN CHD7 TLE3 NBR1 ARHGEF5 AAR2 TREML2 SFRP2 TEX12
IL13 SERPINB9 TNFSF4 SMOX HADH GSTO1 ATF3 PIGV TBATA WDR43 NPC2 TSPYL5 CD200R1L TRIM25 FCGRT CENPU FGD4 C6orf136 GUSB INHBA FLT1 CIMIP5 CHCT1 TNPO3 ZNF804A
NKAPL P2RX7 LAG3 MCOLN3 NLE1 SLC39A4 AFAP1L1 SLC25A41 IL2RB RPS6KA1 CPNE2 CCND3 MARCHF8 TFAP2A POMGNT2 CTNND1 TMEM69 IGFBP6 HSH2D FMO5 GPS2 MSX1 BHLHA9 CRB2 SRGAP2
QKI CNTN5 SSUH2 LPAR5 ACADS MXD3 PDCD11 ACE2 SPACA9 SNX4 PROSER1 SFXN5 DPF3 ZDHHC6 EHD1 GRID2 PPIG OXA1L ATP1A4 APOA4 PSMB3 FBXL9P EIF2AK2 PHOX2B SLC35D3
GJA8 NT5DC2 GPR45 TNFRSF17 SNX2 FXYD1 PHACTR2 GPCPD1 LONP2 TMEM117 SLC12A7 ASIC1 RNF43 TRNP1 PKD2 MPI XRCC6 KLRB1 IL1R1 IVNS1ABP PSD2 CLTB DAD1 CUL5 C2orf42
SIK2 RAB11B RCC1L LZTS2 ADA GORASP1 NFIC AAAS MPDU1 TTC39B CASQ1 CDC42BPA RUSC2 PTPRB CILK1 CARNS1 THAP2 RAB3IL1 COL1A1 ASTN2 SAXO2 DUSP13B MARCHF3 SMAD7 INPP1
ADCY8 PLEKHG2 PAGR1 DDAH2 NEK6 IFNK

Low expression (217):
VEZF1, HDGFL3, CNN2, ZNF569, TLL2, DCC, PILRA, CIDEA, INTU, NT5C, UBE2Q2, LRR1, USP27X, TENT5A, SH3GLB2, TMEM131L, POLA1, LRRC63, SPACA7, PKD1L1, FBXW11, GPER1, ZFP1, MYO3A, FUBP3,
RGS9, ZBTB12, AFF4, GJB3, B4GALNT2, FGF23, HELT, TYW3, PTK6, CGA, VSTM2B, GPR146, SLC27A3, COX17, MORN4, OMP, CRYGD, GPR107, BCORL1, SACK1F, LZTS3, ARNT2, AGL, ADGRA1, ZNF628,
SNCAIP, TFE3, ALX3, C1QB, IFT54, GPX5, LAMA4, NOPCHAP1, PPP1CB, GARNL3, ARL16, LRRC47, OR1Q1, SMIM7, SPPL3, FBXO10, SIGIRR, PTP4A1, DPYS, VAPA, UBALD1, STRN, RNF166, TMEM238, RHBDL2,
JPT1, PCNP, CYB561D1, NFKB2, SPRN, TXNDC17, CSPG5, SFTPC, RUNX2, DGUOK, LIMCH1, GRB2, AIPL1, CLCN2, PBRM1, PTBP2, GATA1, PTOV1, DPP9, L1CAM, SAT2, MRGPRE, CHSY1, RTL1, XPNPEP1,
BCL10, SPOCK3, FTMT, PPP1R21, PKMYT1, CFP, TMEM243, ORMDL1, SHISA9, NXPH1, GOLGA5, RPS6KA4, ALDH1A3, AGO2, MBOAT7, CNTNAP4, NFRKB, LNPK, TIMCC, RPL21, GNGT1, STOX1, ERN2, RASGEF1A, FUT7,
SIRT1, USP6NL, GNAI3, PNRC1, SLCO4C1, ZNF286A, BANK1, RAD17, ARVCF, DENND1A, SEMA4B, PAMR1, JCAD, ZMYM2, TCF3, ALDH3B1, ADCYAP1R1, NOP58, DLX6, UTS2B, SMURF2, RHOV, SPATA32, PIK3R5, PGAM5,
PRG3, TTYH3, P4HTM, SLC1A4, PCDHA3, MYEF2, CASP6, CTNS, PPEF1, ATP8A1, HNRNPAB, UBE2D3, ROCK1, ZNF513, PRDM4, FBXL2, RNASEL, STARD4, PTPRG, PHKA1, PCDH19, BRD1, SPRED3, ULK3, HSD17B6,
TNFRSF13C, ADH4, OLFM2, RTKN2, COMMD1, DOK2, NPTX2, CYP1A1, NR0B1, CGGBP1, TMEM82, ZNF449, ADD1, BMPER, DUSP22, SPDEF, CLCN1, HPCAL4, TEFM, CD80, CFAP410, SUDS3, FPGT, CHFR, ACAP2,
GNG4, NDC1, RTF1, PNMA5, EMD, AK2, ATP2B4, ANAPC7, RBBP9, BSDC1, MAPKBP1, PLPPR4, MECP2, DLX4, L3MBTL1, SIMC1, PSD

Set: r4 part of cochlear sensory column
